Relations of Homo sapiens USP51 in MSigDB transcription factor motif sets, through Pathway Commons

USP51 has its expression controlled by ESRRA; HAND1; HNF4A; MAZ; ZEB1; ZIC1.